phosphopantothenoylcysteine decarboxylase complex
Danio rerio, Gene Ontology annotations

A protein complex that catalyzes decarboxylation of 4'-phosphopantothenoylcysteine to yield 4'-phosphopantetheine; this is the third step in the biosynthesis of Coenzyme A. The complex is homotrimeric in many eukaryotes, but is a heterotrimer in Saccharomyces.

Identifier: GO:0071513
Parent terms: is a catalytic complex; part of cytoplasm
Aspect: cellular component
Evidence codes: IBA biological aspect of ancestor

Genes annotated directly (1):
- ppcdc (phosphopantothenoylcysteine decarboxylase): part of, IBA
